GO term: regulation of cardiac cell fate specification
Species: Mus musculus
Database: Gene Ontology annotations
Description: Any process that modulates the frequency, rate or extent of cardiac cell fate specification.
Identifier: GO:2000043
Parent terms: is a regulation of cell fate specification; is a regulation of cardiocyte differentiation
Regulates: regulates cardiac cell fate specification
Aspect: biological process
Evidence codes: IMP mutant phenotype

Genes annotated directly (1):
- Sox17 (SRY (sex determining region Y)-box 17): involved in, IMP (part of heart development) PMID:17360443
